LRRC9 (Homo sapiens): relations recorded in curated interaction databases

LRRC9 interacts with ANLN (BioGRID) [PMID 31586073]; HSPD1 (IntAct/BioGRID) [PMID 30021884]; TRIM67 (BioGRID) [PMID 36215168]; ZFP36L2 (BioGRID) [PMID 29449217].